Organism: Escherichia coli K-12
Source: Gene Ontology annotations
Aspect: biological process
Evidence codes: IBA biological aspect of ancestor

Genes annotated directly (1):
- rapA (RNA polymerase-binding ATPase and RNAP recycling factor): involved in, IBA

GO term: positive regulation of transcription by RNA polymerase II
Any process that activates or increases the frequency, rate or extent of transcription from an RNA polymerase II promoter.
Identifier: GO:0045944
Synonyms: activation of transcription from RNA polymerase II promoter; positive regulation of transcription from Pol II promoter; positive regulation of transcription from RNA polymerase II promoter; stimulation of transcription from RNA polymerase II promoter; up regulation of transcription from RNA polymerase II promoter; up-regulation of transcription from RNA polymerase II promoter
Parent terms: is a regulation of transcription by RNA polymerase II; is a positive regulation of DNA-templated transcription
Regulates: positively regulates transcription by RNA polymerase II
